GO0021542 dentate gyrus development
Mus musculus, miEAA, miRWalk GO mature

microRNAs (20):
mmu-let-7b-5p, mmu-miR-124-3p, mmu-mir-132, mmu-miR-132-3p, mmu-miR-15a-5p, mmu-miR-17-5p, mmu-miR-181a-5p, mmu-miR-18a-5p, mmu-miR-19b-3p, mmu-miR-205-5p, mmu-miR-20a-5p, mmu-miR-214-3p, mmu-miR-216a-5p, mmu-miR-217-5p, mmu-miR-21a-5p, mmu-miR-24-3p, mmu-miR-26b-5p, mmu-miR-301b-3p, mmu-miR-34b-5p, mmu-miR-486a-5p
